Set: intracellular protein transport (GO:0006886)
Species: Drosophila melanogaster
Database: FlyEnrichr library GO Biological Process 2018
Set type: genes annotated to a Gene Ontology biological process

Genes (140):
- alphaCOP (Coat Protein (coatomer) alpha)
- Arf1 (ADP ribosylation factor 1)
- Arf4 (ADP ribosylation factor 4)
- Arf6 (ADP ribosylation factor 6)
- Arfrp1 (ADP-ribosylation factor related protein 1)
- Arl1 (ADP ribosylation factor-like 1)
- Arl4 (ADP ribosylation factor-like 4)
- Arl5 (ADP-ribosylation factor-like 5)
- Arl6 (ADP ribosylation factor-like 6)
- Arpc1 (Actin-related protein 2/3 complex, subunit 1)
- bai (baiser)
- beta'COP (Coat Protein (coatomer) beta')
- cdm (cadmus)
- CG10286 (uncharacterized protein)
- CG10950 (uncharacterized protein)
- CG12241 (uncharacterized protein)
- CG15399 (uncharacterized protein)
- CG1695 (uncharacterized protein)
- CG17819 (uncharacterized protein)
- CG2113 (uncharacterized protein)
- CG4041 (uncharacterized protein)
- CG4074 (uncharacterized protein)
- CG42795 (uncharacterized protein)
- CG4789 (uncharacterized protein)
- CG5916 (uncharacterized protein)
- CG8155 (uncharacterized protein)
- CG8841 (uncharacterized protein)
- CG9308 (uncharacterized protein)
- CHOp24 (CHOp24)
- Clbn (Caliban)
- cry (cryptochrome)
- Cse1 (Chromosome segregation 1)
- DCTN1-p150 (Dynactin 1, p150 subunit)
- Dhc64C (Dynein heavy chain 64C)
- didum (dilute class unconventional myosin)
- dnd (dead end)
- eca (eclair)
- Evi5 (Ecotropic viral integration site 5)
- exd (extradenticle)
- Fs(2)Ket (Female sterile (2) Ketel)
- g (garnet)
- gammaSnap2 (gamma Soluble NSF attachment protein 2)
- GAPcenA (GTPase activating protein and centrosome-associated)
- GAPsec (GTPase activating protein, SECIS-dependent read-through)
- Gp210 (Glycoprotein 210 kDa)
- Grip (Glutamate receptor interacting protein)
- Hph (HIF prolyl hydroxylase)
- Impbeta11 (Importin beta11)
- Ipo9 (Importin 9)
- loj (logjam)
- lwr (lesswright)
- mbo (members only)
- milt (milton)
- msk (moleskin)
- Myo10A (Myosin 10A)
- ninaC (neither inactivation nor afterpotential C)
- Ntf-2 (Nuclear transport factor-2)
- Nup107 (Nucleoporin 107kD)
- Nup153 (Nucleoporin 153kD)
- Nup154 (Nucleoporin 154kD)
- Nup160 (Nucleoporin 160kD)
- Nup188 (Nucleoporin 188kDa)
- Nup205 (Nucleoporin 205kD)
- Nup214 (Nucleoporin 214kD)
- Nup358 (Nucleoporin 358kD)
- Nup50 (Nucleoporin 50kD)
- Nup54 (Nucleoporin 54kD)
- Nup62 (Nucleoporin 62kD)
- Nup75 (Nucleoporin 75kD)
- Nup93-1 (Nucleoporin 93kD-1)
- Nup93-2 (Nucleoporin 93kD-2)
- Nup98-96 (Nucleoporin 98-96kD)
- opm (opossum)
- Osbp (Oxysterol binding protein)
- p24-1 (p24-related-1)
- p24-2 (p24-related-2)
- PICK1 (Protein interacting with C kinase 1)
- plx (pollux)
- Rab1 (Rab1)
- Rab10 (Rab10)
- Rab11 (Rab11)
- Rab14 (Rab14)
- Rab18 (Rab18)
- Rab19 (Rab19)
- Rab2 (Rab2)
- Rab21 (Rab21)
- Rab23 (Rab23)
- Rab26 (Rab26)
- Rab27 (Rab27)
- Rab3 (Rab3)
- Rab30 (Rab30)
- Rab32 (Rab32)
- Rab35 (Rab35)
- Rab39 (Rab39)
- Rab40 (Rab40)
- Rab9D (Rab at 9D)
- Rab9Db (Rab at 9Db)
- Rab9E (Rab at 9E)
- Rab9Fa (Rab at 9Fa)
- Rab9Fb (Rab at 9Fb)
- RabX1 (RabX1)
- RabX2 (RabX2)
- RabX4 (RabX4)
- RabX5 (RabX5)
- RabX6 (RabX6)
- Ran (Ran)
- Ran-like (Ran-like)
- Ranbp16 (Ranbp16)
- RanBP3 (Ran binding protein 3)
- RanGAP (Ran GTPase activating protein)
- Rich (RIC1 homolog)
- Sar1 (Secretion-associated Ras-related 1)
- Sara (Smad anchor for receptor activation)
- Sec31 (Secretory 31)
- Snx17 (Sorting nexin 17)
- Sumo (Small ubiquitin like modifier)
- Syx13 (Syntaxin 13)
- Syx16 (Syntaxin 16)
- Syx17 (Syntaxin 17)
- Syx1A (Syntaxin 1A)
- Syx4 (Syntaxin 4)
- Syx5 (Syntaxin 5)
- Syx6 (Syntaxin 6)
- Syx7 (Syntaxin 7)
- Syx8 (Syntaxin 8)
- tbc (trabuco)
- Tbc1d15-17 (TBC1 domain family member 15/17)
- TBC1D16 (TBC1 domain family member 16)
- Tbc1d22 (TBC1 domain family member 22)
- TBC1D5 (TBC1 domain family member 5)
- tim (timeless)
- Tnpo (Transportin)
- Tnpo-SR (Transportin-Serine/Arginine rich)
- Vps25 (Vacuolar protein sorting 25)
- Vps26 (Vacuolar protein sorting 26)
- Vps28 (Vacuolar protein sorting 28)
- Vps29 (Vacuolar protein sorting 29)
- WASp (WASp)
- wkd (whacked)
- wls (wntless)
